Organism: Homo sapiens
Source: CellMarker 2.0
Tissue: Brain
Condition: Brain cancer

Marker genes (3):
- AQP4 (aquaporin 4): experiment (PMID 34692159)
- CLU (clusterin): experiment (PMID 34692159)
- S100β: review (PMID 34539650)

Cell type: Astrocyte, Brain, Brain cancer
Cell Ontology: CL:0000127
Papers: TAMs in Brain Metastasis: Molecular Signatures in Mouse and Man. Frontiers in immunology 2021 (PMID 34539650) | Surveying brain tumor heterogeneity by single-cell RNA-sequencing of multi-sector biopsies. National science review 2020 (PMID 34692159)
